Organism: Homo sapiens
Source: Enrichr library DepMap CRISPR GeneDependency CellLines 2023
Set type: genes whose CRISPR knockout reduces the fitness of a cancer cell line
Resource: https://depmap.org/

Genes (770):
AARS2, AASDHPPT, ABHD11, ABHD17A, ACAD9, ACSL3, ACTR5, ADAMTSL4, ADAT2, ADAT3, ADNP, ADSS2, AGPAT2, AIFM1, AK2, AKT2, ALAS1, ANKH, ANKRD11, ANKRD17, ANKRD35, AP2A1, AP3S1, AP5B1, APC2,
APEX2, APPBP2, AQP12B, AQP7, ARF6, ARHGAP45, ARID1B, ARL8B, ARMC6, ARPC2, ASH2L, ATAD3A, ATIC, ATP1B3, ATP2B1, ATP5MG, ATP5MGL, ATP5PF, ATP5PO, ATP8B2, ATXN10, ATXN2L, AURKAIP1, AVIL, AZIN1,
B4GAT1, BAP1, BARD1, BCS1L, BET1, BLOC1S2, BMF, BNIP2, BRCA1, BRD2, BRIP1, BRK1, BRMS1, BSG, BTAF1, C17orf58, C1GALT1, C1QBP, C9orf78, CA5A, CAB39, CAD, CARM1, CARS2, CASC3,
CCDC12, CCDC144A, CCDC22, CCDC32, CCDC47, CCM2, CCND3, CCNF, CCNYL1, CD164, CD19, CD2BP2, CD79A, CD79B, CD81, CDC42SE1, CDIN1, CDK10, CDK13, CDK5RAP3, CDS2, CEP152, CEP295, CEP44, CEP55,
CEP85, CEPT1, CERCAM, CFAP410, CHCHD10, CHCHD3, CHKA, CIP2A, CIRBP, CIRSR, CITED2, CMC2, CMIP, CMTR2, CNOT11, CNOT4, CNOT9, COA3, COA5, COA6, COA7, COASY, COG2, COMMD3, COMMD4,
COMMD5, COMMD6, COMMD8, COP1, COQ2, COQ3, COQ5, COX10, COX11, COX16, COX4I1, COX5B, COX6B1, COX6C, CPOX, CS, CSK, CST4, CTBP1, CTC1, CTDNEP1, CTDSP1, CTDSPL2, CTSS, CUL7,
CWF19L1, CXCL2, CYB561A3, CYB5B, CYB5R4, CYC1, CYP27B1, CYP51A1, DARS2, DAZAP1, DCPS, DCST1, DCTN1, DDX1, DDX19B, DDX28, DENND4A, DERL2, DHODH, DHX29, DHX35, DICER1, DLAT, DLD, DLST,
DMRTC2, DNAAF5, DNAJA1, DNLZ, DOCK2, DOLK, DOLPP1, DPH1, DPH2, DPH6, DPM3, DPY19L2, DPY30, DRAM1, DRAP1, DROSHA, DSCC1, EARS2, EBF1, EBP, EDRF1, EED, EEF1A1, EEFSEC, EFR3A,
EGLN1, EIF1AY, EIF3K, EIF3L, EIF4E2, EIF4H, EIF5B, ELAVL1, ELF1, ELF2, ELOA, ELOF1, EMC1, EMC2, EMC4, EMC6, EMC8, ENO1, EP300, ERCC1, ERCC4, ETNK1, EXOC2, EXOC6, EXOC7,
EXOC8, FAAP100, FAAP24, FAF2, FAHD2A, FAHD2B, FAM174C, FAM204A, FAM25A, FAM50A, FANCA, FANCB, FANCC, FANCD2, FANCE, FANCF, FANCG, FANCI, FANCL, FANCM, FAR2, FARS2, FBXO11, FCGR1A, FDFT1,
FDX1, FEM1A, FH, FLVCR1, FOXK1, FOXO1, FPGS, FRS2, FUBP1, FUT8, G6PD, GART, GATAD1, GATC, GCLC, GCLM, GCN1, GCSH, GEN1, GFM1, GGNBP2, GIGYF2, GLRX3, GLRX5, GLS,
GNPNAT1, GOSR1, GPAT2, GPATCH1, GPCPD1, GSS, GTF2H5, H2AC25, H2AC7, H2BC17, H2BC26, H3-4, H3C6, H4C1, H4C4, HACD2, HARS2, HAT1, HCCS, HEATR3, HEMK2, HID1, HIF1AN, HJV, HK2,
HMGN4, HNRNPA2B1, HORMAD1, HPR, HSD17B10, HSD17B12, HSD3B7, HUS1, IBA57, ID3, IDH3A, IFITM2, IFT81, IMPDH2, INSRR, INTS15, INTS4, IPMK, IPPK, IRF4, ISCA1, ITPK1, IWS1, JMJD6, KCNQ5,
KCTD5, KDM1A, KDM8, KDSR, KIAA2013, KIDINS220, KIF14, KLHL11, KLRC2, KMT2D, KRT31, KRT6B, KRT8, KRTAP13-3, KRTAP19-7, KRTAP21-1, KRTAP5-3, KRTAP9-6, LAGE3, LAMTOR1, LARS2, LCE1F, LCE2C, LCMT1, LDLRAP1,
LENG8, LIAS, LIG1, LIPT1, LIPT2, LOC118142757, LPIN1, LRP8, LSM12, LSS, LTB4R2, LUC7L2, LYN, LYSET, MAFK, MAPK1, MATR3, MBD2, MBNL1, MBTD1, MBTPS2, MCMBP, ME2, MED10, MED19,
MED24, MED7, MEF2D, METTL1, METTL23, MGAT1, MICOS10, MICOS13, MIMS1, MIOS, MIPEP, MLX, MMGT1, MMP23B, MNT, MPHOSPH6, MPI, MRE11, MRPL12, MRPL14, MRPL16, MRPL17, MRPL18, MRPL20, MRPL22,
MRPL23, MRPL28, MRPL44, MRPL47, MRPL50, MRPL51, MRPL9, MRPS17, MRPS18B, MRPS25, MRPS27, MRPS30, MRPS33, MRPS6, MRPS9, MSMO1, MT1F, MTA2, MTERF3, MTF1, MTHFD1, MTHFD2, MXRA7, MYB, MYO1H,
MZF1, NAA35, NABP2, NADK, NAMPT, NASP, NCDN, NCKAP1L, NCLN, NCOR1, NDE1, NDRG3, NDUFA13, NDUFA2, NDUFA9, NDUFAF3, NDUFB6, NEK1, NEK8, NFE2L2, NFRKB, NFU1, NIPBL, NISCH, NMNAT1,
NQO1, NR2C2AP, NSD2, NSMCE1, NSMCE2, NSMCE4A, NUDT17, NUFIP2, NUP188, NXT1, ODF1, OGA, ORC2, ORC3, OTUD5, PALB2, PAN2, PARL, PARS2, PAX5, PCGF3, PCYT2, PDCD10, PDCD6IP, PDE12,
PDSS1, PDSS2, PDZD8, PDZK1, PEDS1, PEX1, PEX39, PEX6, PFAS, PGP, PHF12, PHF13, PI4KB, PIAS1, PIEZO1, PIGY, PIK3CD, PIK3R1, PIK3R4, PIM2, PITRM1, PLEKHM1, PLEKHN1, PMVK, PNKP,
POLE3, POLG2, POLQ, POLR3D, POT1, PPA2, PPARGC1B, PPCDC, PPCS, PPIH, PPME1, PPOX, PPP2R2A, PPP2R5D, PPP4R3A, PPP6C, PPP6R3, PQBP1, PRDM10, PRDX2, PRDX6, PRKRIP1, PRMT9, PROCA1, PRORP,
PRUNE1, PRX, PSG3, PSG8, PSTK, PTBP1, PTDSS1, PTEN, PTK7, PTPN7, QRSL1, RAB10, RAB11FIP4, RAB21, RAB35, RAB6A, RAB7A, RABIF, RANBP3, RARS2, RBM10, RBM5, RCOR1, RER1, REXO1,
RFK, RFWD3, RHOA, RHOH, RIPK3, RIT1, RMND1, RNASEH2A, RNASEH2B, RNASEH2C, RNASEK, RNF168, RNF181, RNF40, RPIA, RPL13A, RPL15, RPL21, RPL23A, RPL35A, RPL36A, RPL6, RPL7L1, RPP25L, RPS10,
RPS2, RPS6KA1, RPS6KB1, RPSA, RRAGA, RRN3, RSPH9, RTRAF, RTTN, RUNX1, S100A14, SAP130, SASH3, SC5D, SCARB1, SCLY, SCNM1, SCO2, SDHA, SDHAF2, SDHB, SEC14L1, SEL1L, SELENOI, SEPHS1,
SEPHS2, SEPSECS, SETD2, SETDB1, SFTA2, SFXN1, SH3GL1, SHLD2, SIGLEC11, SINHCAF, SLC16A1, SLC19A1, SLC1A5, SLC25A1, SLC25A10, SLC25A19, SLC25A20, SLC25A28, SLC25A51, SLC29A2, SLC2A1, SLC30A1, SLC33A1, SLC38A1, SLC38A2,
SLC3A2, SLC4A7, SLC52A2, SLC7A1, SLC7A11, SLC7A5, SLF2, SLIRP, SLX4, SLX9, SMARCA4, SMARCC1, SMG1, SNRNP48, SNRPA, SNRPD3, SNX27, SP1, SP2, SP3, SPG11, SPICE1, SPRR1A, SRCIN1, SREBF2,
SREK1, SRM, SRRD, SSBP1, SSH2, SSR2, STEEP1, STK11, STN1, STRIP1, STUB1, SUMO2, SUPT7L, SV2A, SYK, SYNCRIP, TADA1, TADA2B, TADA3, TAF13, TAF3, TAF5L, TAF6L, TAFAZZIN, TBL1XR1,
TCF3, TEDC1, TEDC2, TEFM, TEN1, TFB1M, TGIF2, TGM1, THOC6, TIMM17A, TIMM50, TIMM8A, TIPRL, TKT, TMEM131, TMEM147, TMEM167A, TMEM222, TMEM240, TMEM242, TMX2, TPRKB, TPTE2, TRERF1, TRIM28,
TRIP13, TRIR, TRMT6, TRMT61A, TSC22D2, TSEN34, TSLIG3B, TTBK1, TTC7A, TUBD1, TUBE1, TUBG2, TUFM, TWF1, TWNK, TXNRD1, UBAP2L, UBE2G2, UBE2O, UBE2S, UBE2T, UBR2, UBR5, UCHL5, UMPS,
UPF3A, UQCC3, UQCRB, UROS, USE1, USP17L10, UTP14A, VCF2, VEZT, VMA21, VPS16, VPS26A, VPS29, VPS39, VPS52, WAC, WASHC5, WBP4, WDR20, WDR36, WDR4, WDR48, WDR59, WDR70, WDR83OS,
WDR86, XPR1, XRCC1, XRCC2, YIPF3, YJEFN3, ZC3H3, ZC3H4, ZEB2, ZFAT, ZFC3H1, ZFX, ZNF143, ZNF217, ZNF236, ZNF318, ZNF486, ZNHIT1, ZRANB2, ZW10

Gene set: SU-DHL-8
